# microfibril

Organism: Homo sapiens
Source: Harmonizome dataset GO Cellular Component Annotations 2015
Set type: cellular component

Extracellular matrix components occurring independently or along with elastin. Thought to have force-bearing functions in tendon. In addition to fibrillins, microfibrils may contain other associated proteins. (Gene Ontology, GO_0001527)

Genes (10):
ADAMTS10, ADAMTSL5, FBN1, FBN2, LTBP1, MFAP1, MFAP2, MFAP4, MFAP5, THSD4

Link: http://amigo.geneontology.org/amigo/term/GO:0001527
